# GO0006303 double strand break repair via nonhomologous end joining

Organism: Homo sapiens
Source: miEAA, miRWalk GO mature

microRNAs (29):
hsa-miR-331-3p, hsa-miR-128-3p, hsa-miR-7-5p, hsa-miR-193b-3p, hsa-miR-34a-5p, hsa-miR-132-3p, hsa-miR-375-3p, hsa-miR-221-3p, hsa-miR-26b-5p, hsa-miR-181b-5p, hsa-miR-326, hsa-miR-373-3p, hsa-miR-484, hsa-miR-941, hsa-miR-324-3p, hsa-miR-615-3p, hsa-miR-30a-5p, hsa-miR-505-3p, hsa-miR-100-5p, hsa-miR-124-3p, hsa-miR-766-3p, hsa-miR-877-3p, hsa-miR-210-3p, hsa-miR-671-5p, hsa-miR-423-3p,
hsa-miR-16-5p, hsa-miR-101-5p, hsa-miR-1-3p, hsa-miR-23b-3p
